Gene list: hsa-miR-1245b-3p
Species: Homo sapiens
Database: Harmonizome dataset TargetScan Predicted Nonconserved microRNA Targets
Link: http://www.targetscan.org/cgi-bin/targetscan/vert_70/targetscan.cgi?mirg=hsa-miR-1245b-3p
Set type: microRNA
Association: target gene-microRNA associations predicted using nonconserved miRNA seed sequences
Measurement: association by computational motif search

Genes (484):
TCEAL8, TTC39B, FAM114A1, TOMM6, DDX21, NUDT11, GPR75, RBP4, RIOX1, ODAD2, E2F7, SLC26A3, APOOL, GFM1, RNASEH2B, ZNF264, ITGB1BP1, BACC1, ZNF460, CSH1, CCL28, DYNC2LI1, B3GAT2, SDCBP, PTPRJ,
GKN1, NRK, LDAH, PATE4, UFM1, ACOX3, ITGBL1, PBRM1, NWD2, GFPT2, GDAP2, PPIL6, TMA16, RUFY3, POLR1D, ZNF432, DAZAP2, MTPAP, USP30, DORIP1, ZNF407, GABRE, SNX18, DNM1L, NEDD9,
KRTAP13-1, RASGRF1, LHFPL1, ZNF800, ZDHHC2, OTUD3, CSGALNACT2, SLC38A1, ZNF189, PGAM4, CDV3, SMARCD3, HPS1, PRKAA1, C22orf39, SLC25A5, VPS13B, CNTNAP3B, BTG1, GEMIN5, XYLT1, PGAM1, SLC35D3, TMEM232, UBL3,
PIP4P2, FKTN, SLC4A9, CCDC81, VPS54, MAP7D3, SP140L, ARFIP2, ALB, ASB4, GEN1, GAPT, ADH7, LURAP1L, CDIP1, HERC2, BMP2, ETV4, AKAP19, DHX38, TMA7, SDR16C5, CHRNB1, VIPAS39, METTL25B,
RORC, HIF1A, AADACL3, S100PBP, SLC15A5, RIOK1, MZT1, OTX2, RCOR3, PSD3, G6PC1, PTGES, SH3RF1, SH3GL2, LILRA6, POLE4, FAM124B, NT5DC3, PRKACB, WDR49, ARHGEF39, GATAD1, SPANXN5, CPLANE1, DYNAP,
PMP22, WWC2, ODF4, TBC1D13, CCDC25, BCL2L13, RANBP2, ZNF221, SF3A3, UBE2Q2, GLDN, KYAT3, SLC1A4, STN1, ISLR, PTGER3, DCUN1D2, TKTL2, MEIOB, KRABD2, CDC50A, JMY, CELSR2, CYB5R2, MAPKAPK3,
SLC25A43, SERPINA9, TIMM9, ARSJ, KIAA1586, IKZF3, WDR89, ADAMTS9, PPP5D1P, CYP24A1, MRPL10, NR3C1, BORCS5, COL10A1, TFDP2, CSPP1, MTMR1, ZKSCAN8, ACKR4, SLC45A2, C9orf57, PRND, SP140, ST8SIA5, PASK,
C1QTNF6, CEP70, STK26, FCHSD2, RUNX3, TMEM47, ALDH3B2, DOCK7, CLEC6A, HEBP1, ZNF507, TCEAL4, ZNF160, RTL4, IL1RAP, CAMLG, STAU2, CD55, TJP2, PDLIM7, GABRA4, ASXL1, DENND4C, AMPH, PABIR3,
DTX3L, WDR47, KIF9, ENTPD7, SYK, CACNB4, ZNF566, CYP8B1, SKA1, ITGA7, USP8, BAGE5, SKIL, MPL, USP51, PTGER2, UBA3, SLC35G3, MRPS26, STYK1, LMBRD1, ZNF277, BAGE4, SLC25A46, WDCP,
ABT1, NSMCE2, ST8SIA2, KRT6B, FRMD6, RABGGTB, GPR88, QNG1, MRPS14, PARP15, EIF4EBP2, DIPK1A, IQGAP2, TMEM132C, PABPC1L2B, ARMC10, CHUK, PLPP5, PPM1N, POGLUT3, KLF3, TNFSF11, PTBP2, MARCHF9, PTPN13,
C8orf44, CLIC5, SBSPON, XIAP, COL8A2, GTPBP10, NEU1, NECTIN2, THAP5, ZIC4, HSPA12A, GPR52, FAM161B, NUCB1, NABP1, OGFOD3, CCNG1, KCNG4, ANTXR1, FAM169A, RNF212, FIZ1, SH2B3, CRISPLD1, TPM3,
LRIT3, CA12, MS4A3, TBC1D24, ARHGAP18, GPATCH8, TRMT13, SLFN13, ENKUR, NAAA, EIF2AK4, RBMS3, POLR2K, FRG2C, MDP1, ESCO2, THBS1, METTL8, ACVR1C, FGF6, RPL31, MICU2, NEDD8-MDP1, ARMH3, ADSS2,
LACTB, C4orf33, COL6A5, RAB21, MSL3, CDC42EP3, EFHD1, HDLBP, IGSF9B, KIF3A, UBE2D3, IMPACT, ZNF516, FAHD1, DBT, COLGALT2, SIX1, MBNL3, CFDP1, IST1, METTL6, IQSEC1, KHK, IL17D, PRAMEF19,
BFAR, ZNF776, SYNM, CCK, CNOT8, LOC391003, LAPTM4A, GCOM1, CBLN4, IRF9, THOC2, CARINH, ITPR1, FAM168A, TIFA, AIFM2, CLMP, NXPH2, C20orf202, ALX4, ADCY2, PLIN5, BAGE3, BAGE2, JRKL,
HLA-DRB5, TGS1, SRD5A1, SHROOM3, SCAP, DSTYK, LYST, UNC45B, SMAD2, PDSS2, DHCR24, SUN1, ZWINT, CSNK1G3, PLXNC1, DEPDC1, BCCIP, CCDC121, SFTA3, GABRA1, LRTOMT, NOMO1, NOMO3, MPC2, HSH2D,
PLXNA4, CNBP, TSPAN5, CYBRD1, KLHL28, IPO7, ADAM28, RGL1, GAS2L2, MUCL3, SFTPA2, CHCHD7, ZC3HAV1, ZNF548, ZNRF2, LYPLAL1, TYSND1, FAAP24, INO80, RTL6, SCEL, GRIPAP1, NADK, PCP4, RGS3,
PANK2, SYNC, TSEN34, MBD4, RIGI, TP53RK, HIBCH, KCNJ13, CREBL2, LOXL4, BORCS8, ANGPTL1, COQ8A, DBH, RAB10, ONECUT1, B4GALT6, PRKX, TOMM34, ZNF285, RAP1A, ZFP3, GULP1, ZDHHC7, POC5,
TIRAP, B3GNT9, RPL22L1, ST6GALNAC5, MAOA, ELF1, PFKFB4, ITIH6, KDM6A, UQCRHL, PTGFR, UBE2N, ERLIN1, VANGL2, EEF1A1, C1orf52, DAAM1, CLASP2, SERPIND1, PARD3, MAPK9, LDLR, ARHGEF35, SANBR, GPR85,
RBMS1, ATP5MG, CLVS1, SLC31A1, EPPIN-WFDC6, LPP, JUP, SGIP1, SLC9B1, GIMAP8, ANKRD6, SEMG1, RSBN1, PHKG2, SLC30A7, ASB14, ATP5MK, TTC39A, TBC1D15, EPB41L3, TEX30, MAPRE2, NT5C1B, INTS4, GPR83,
RNGTT, PLEKHM3, MSI2, KDM8, COX19, ADCYAP1R1, HAVCR1, ZNF431, PCDH15
